# positive regulation of leukocyte mediated cytotoxicity

Organism: Rattus norvegicus
Source: Gene Ontology annotations
Aspect: biological process
Evidence codes: IEA electronic annotation; IMP mutant phenotype

Any process that activates or increases the frequency, rate or extent of leukocyte mediated cytotoxicity.

Genes annotated directly (2):
- Ccl2 (C-C motif chemokine ligand 2): involved in, IMP PMID:8103296
- Il12b (interleukin 12B): involved in, IEA

Further genes annotated to more specific terms (70):
- P2rx7 (purinergic receptor P2X 7)
- Nectin2 (nectin cell adhesion molecule 2)
- Lag3 (lymphocyte activating 3)
- Sh2d1b2 (SH2 domain containing 1B2)
- Ly49s3 (Ly-49 stimulatory receptor 3)
- RT1-A2 (RT1 class Ia, locus A2)
- Crtam (cytotoxic and regulatory T cell molecule)
- RT1-CE16 (RT1 class I, locus CE16)
- Klri1 (killer cell lectin-like receptor family I member 1)
- Hspa8 (heat shock protein family A (Hsp70) member 8)
- Fadd (Fas associated via death domain)
- RT1-A1 (RT1 class Ia, locus A1)
- B2m (beta-2 microglobulin)
- Raet1ll1 (retinoic acid early transcript 1L like 1)
- RT1-A (RT1 class I, locus A)
- Il21 (interleukin 21)
- Hspa1b (heat shock protein family A (Hsp70) member 1B)
- Gimap5 (GTPase, IMAP family member 5)
- Il12a (interleukin 12A)
- Cd160 (CD160 molecule)
- Rasgrp1 (RAS guanyl releasing protein 1)
- Klri2 (killer cell lectin-like receptor family I member 2)
- RT1-M1-5 (RT1 class I, M1, gene 5)
- Azgp1 (alpha-2-glycoprotein 1, zinc-binding)
- Cyrib (CYFIP related Rac1 interactor B)
- Slc22a13 (solute carrier family 22 member 13)
- Sell (selectin L)
- Klrh1 (killer cell lectin-like receptor subfamily H, member 1)
- Ap1g1 (adaptor related protein complex 1 subunit gamma 1)
- Stat5b (signal transducer and activator of transcription 5B)
- Il18rap (interleukin 18 receptor accessory protein)
- Raet1d (retinoic acid early transcript delta)
- Stx7 (syntaxin 7)
- LOC120093164 (retinoic acid early-inducible protein 1-gamma-like)
- Lamp1 (lysosome associated membrane protein 1)
- Klrc2 (killer cell lectin like receptor C2)
- Il23a (interleukin 23 subunit alpha)
- LOC120098769 (retinoic acid early-inducible protein 1-gamma-like)
- Sh2d1a (SH2 domain containing 1A)
- Ptprc (protein tyrosine phosphatase, receptor type, C)
- RT1-Da (RT1 class II, locus Da)
- Xcl1 (X-C motif chemokine ligand 1)
- RT1-CE5 (RT1 class I, locus CE5)
- Klre1 (killer cell lectin like receptor E1)
- Pvr (PVR cell adhesion molecule)
- H60al (histocompatibility 60a like)
- Mr1 (major histocompatibility complex, class I-related)
- Slamf6 (SLAM family member 6)
- RT1-M2 (RT1 class Ib, locus M2)
- Cd226 (CD226 molecule)
- Ncr3 (natural cytotoxicity triggering receptor 3)
- Raet1l (retinoic acid early transcript 1L)
- Klrc1 (killer cell lectin like receptor C1)
- RT1-Db1 (RT1 class II, locus Db1)
- Itgam (integrin subunit alpha M)
- Cd1d1 (CD1d1 molecule)
- Stap1 (signal transducing adaptor family member 1)
- Hspa1a (heat shock protein family A (Hsp70) member 1A)
- Cadm1 (cell adhesion molecule 1)
- Stat5a (signal transducer and activator of transcription 5A)
- Klrd1 (killer cell lectin like receptor D1)
- Klrk1 (killer cell lectin like receptor K1)
- Tyrobp (transmembrane immune signaling adaptor Tyrobp)
- Pik3c3 (phosphatidylinositol 3-kinase, catalytic subunit type 3)
- RT1-M6-2 (RT1 class I, locus M6, gene 2)
- Tap2 (transporter 2, ATP binding cassette subfamily B member)
- Bid (BH3 interacting domain death agonist)
- H2-m10.6l (histocompatibility 2, M region locus 10.6 like)
- Spi1 (Spi-1 proto-oncogene)
- Vav1 (vav guanine nucleotide exchange factor 1)

Identifier: GO:0001912
Synonyms: positive regulation of immune cell mediated cytotoxicity; positive regulation of leucocyte mediated cytotoxicity; up regulation of leukocyte mediated cytotoxicity; up-regulation of leukocyte mediated cytotoxicity; upregulation of leukocyte mediated cytotoxicity
Parent terms: is a regulation of leukocyte mediated cytotoxicity; is a positive regulation of leukocyte mediated immunity; is a positive regulation of cell killing
Regulates: positively regulates leukocyte mediated cytotoxicity
Child terms with annotated genes: positive regulation of antibody-dependent cellular cytotoxicity (1); positive regulation of T cell mediated cytotoxicity (35); positive regulation of natural killer cell mediated cytotoxicity (39); positive regulation of neutrophil mediated cytotoxicity (1); positive regulation of microglial cell mediated cytotoxicity (4)
